microRNA: hsa-miR-302b*
Species: Homo sapiens
Database: miRecords validated targets

Validated targets (1):
- FMR1 (fragile X messenger ribonucleoprotein 1): PMID 20435064
